IRF5 human tf ARCHS4 coexpression
Homo sapiens, Enrichr library ARCHS4 TFs Coexp

Set type: genes whose expression correlates most with the named gene across public RNA-seq samples
Resource: http://amp.pharm.mssm.edu/archs4

Genes (299):
TYROBP, EBI3, IRF7, WAS, BTK, TAP1, HLA-B, KCNQ1, NRROS, TNF, LCP2, CCR5, GRN, CMKLR1, LAPTM5, RAB35, NFKB1, METRNL, ACP5, SPHK1, CTSB, STK40, TNFRSF1B, PLAUR, STXBP2,
CD84, CIITA, SYK, LCP1, SLC43A2, PARP10, TBXAS1, ZC3H12A, TREM2, TGFB1, RFTN1, RNF19B, IFNGR2, PRKCD, SPI1, LAIR1, HLA-DQB1, GPR132, LYN, MX2, FCGR2B, SLC15A3, APBB1IP, LHFPL2, SBNO2,
FCGRT, CH507-9B2.1, LITAF, KCNK13, IL4I1, LRRC25, HLA-DPA1, ABCD1, FTL, SHKBP1, FERMT3, RASSF5, SMAP2, IL10RA, SH3BP1, RUNX3, CCDC88B, ADA2, TRPM2, IL17RA, CORO7, IFI30, TRIM25, RNASET2, EHD1,
PTPN6, THEMIS2, KCNN4, CCR1, MOB3A, PTK2B, FOLR2, FPR3, CSK, AP5B1, CD86, CREG1, FMNL1, CTSD, EFHD2, PLEKHO1, NCF4, EML3, CD300LB, TYK2, SH3BP2, CLCN7, IFIH1, MAN2B1, UBA7,
RILPL2, CD180, DOCK2, DUSP2, GRB2, AP5Z1, TNFSF9, CYBB, GM2A, HK3, CD40, UNC13D, NAGK, ADCY7, ITGB2, CNPY3, VASP, PPM1M, PLA2G7, MMP19, IFNAR2, FNBP1, RIN3, RELT, CARD9,
FGR, C19orf38, SASH3, PLEKHO2, NFKBID, CD68, PLCB2, SH3TC1, CYBC1, NFKBIE, AMPD3, HLA-DMA, C5AR1, RHOG, RPS6KA1, NCF1C, STAT5A, TNIP1, LRCH4, RAPGEF1, MYD88, CD80, CD53, NOD2, WDFY4,
UNC93B1, OSCAR, NCKAP1L, NPL, CD274, ITGAX, TNFSF13, CYBA, SIGLEC9, HLX, CD48, TFEB, SIRPA, TLR7, HLA-DMB, C1QA, PARVG, LILRB1, SEMA4A, PIK3R5, CD14, LILRA6, TFEC, HLA-E, TPP1,
RCSD1, STAB1, PRMT2IP, SLAMF7, NINJ1, ADAM8, KLF13, CSF1R, DEF6, MGAT1, LGMN, SLC49A3, NCF1, CYTH4, PSAP, LAT2, RNF130, CD37, PILRA, ARHGAP27, STX11, GPX1, TLR2, PARP12, PIK3CD,
FUCA1, IL1RN, ADORA2A, OAS2, C3AR1, FCER2, SIGLEC1, IRF9, FGD2, DOK3, ARHGAP30, PIM3, SLC2A6, MYO9B, OGFR, ARHGAP4, PPP1R18, LSP1, SYNGR2, MS4A7, AIF1, NFKB2, CD4, HLA-DRB3, BCL3,
CTSH, TNFAIP2, ARID5A, PIK3AP1, GPR84, MPEG1, GRK2, TSPAN33, NCF2, LY75, LILRB3, VAV1, LILRB5, SQOR, ADAP2, HLA-DRB1, AOAH, ARAP1, PTAFR, TICAM1, STAT6, ITGAM, RNASE1, GPSM3, MSC,
CD74, FCER1G, KCNAB2, ARRB2, SOCS3, MYO1G, PML, CAPG, PLEK, CHST11, CEBPB, RAB7B, CTSS, TRPV2, VSIG4, TOM1, TRAF1, ICAM1, WIPF1, ADPRH, C1QC, RELB, GRAMD1A, CPVL, GMIP,
ARHGAP45, RHBDF2, INPP5D, HCK, SIPA1, HLA-A, RAC2, EMILIN2, HLA-DPB1, LPXN, LILRB4, HCLS1, GNAI2, TNFRSF14, DPP7, CD163, SRC, CYTH1, CTSZ, TCIRG1, RGS19, LILRB2, TYMP, ADGRE2
